microRNA set: deoxyribonucleoside catabolic process (GO:0046121)
Species: Homo sapiens
Database: miEAA, GO Annotations indirect mature

microRNAs (2):
hsa-miR-222-3p, hsa-miR-26b-5p
